Organism: Rattus norvegicus
Source: Rat Genome Database disease ontology annotations
Evidence codes: ISO sequence orthology

Genes annotated directly (1):
- Gp1ba (glycoprotein Ib platelet subunit alpha): ISO PMID:11222377; ISO PMID:18815197

Disease: Bernard-Soulier Syndrome, Autosomal Dominant
Identifier: DOID:9002406
Parent terms: is a Bernard-Soulier syndrome
